Curated Gene Ontology annotations of one organism
Evidence codes: ISS sequence or structural similarity

glycerol kinase activity (molecular function, GO:0004370)
- glpK (Glycerol kinase): enables, ISS

glycerol metabolic process (biological process, GO:0006071)
- glpK: involved in, ISS

Organism: Pseudomonas tolaasii
